Organism: Homo sapiens
Source: Enrichr library DisGeNET
Set type: genes associated with a disease
Resource: https://www.disgenet.org

Genes (25):
SLC67A1 USP40 SAG UGT1A4 PLA2R1 UGT1A9 UGT1A8 MSL3B UGT1A6 UGT1A10 TKTL1 TMEM187 SLCO1B1 SLCO1B3 UGT1A3 UGT1A7 DGKD CFAP45 DCHS2 TDRP ATG16L1 MROH2A SLCO1A2 UGT1A5 UGT1A1

Gene list: Bilirubin measurement
